phototransduction
Homo sapiens, Harmonizome dataset GeneRIF Biological Term Annotations

The sequence of reactions within a cell required to convert absorbed photons into a molecular signal. (Gene Ontology, GO_0007602)

Set type: biological term
Association: gene-biological term associations from literature-supported statements describing functions of genes
Measurement: association by literature curation

Genes (7):
CNTF GNAQ KCNV2 PDE6H PITPNM3 SPTBN5 TRPA1
